Relations of Saccharomyces cerevisiae LSM7 in curated interaction databases, through Pathway Commons

LSM7 interacts with AAR2 (IntAct) [PMID 16429126]; BUD31 (IntAct) [PMID 16429126]; CCR4 (BioGRID) [PMID 29158339]; CDC40 (IntAct) [PMID 16429126]; CWC22 (IntAct) [PMID 16429126]; DCP1 (BioGRID) [PMID 10761922]; ECM2 (IntAct) [PMID 16429126]; ISY1 (IntAct) [PMID 16429126]; LSM1 (IntAct/BioGRID) [PMID 10428970, 10747033, 11805826, 16429126, 16554755, 17513695 and 4 more]; LSM2 (IntAct/BioGRID) [PMID 10428970, 10688190, 11805826, 11805837, 16429126, 16554755 and 3 more]; LSM3 (IntAct/BioGRID) [PMID 10428970, 10747033, 10900456, 16554755, 18029398, 18719252 and 4 more]; LSM4 (IntAct/BioGRID) [PMID 10428970, 10688190, 11805826, 16429126, 16554755, 18029398 and 2 more]; LSM5 (IntAct/BioGRID) [PMID 10428970, 10900456, 16429126, 16554755, 18029398, 18719252 and 2 more]; LSM6 (IntAct/BioGRID) [PMID 10428970, 10900456, 11805826, 16429126, 16554755, 18029398 and 2 more]; LSM8 (IntAct/BioGRID) [PMID 10428970, 10688190, 10747033, 16429126, 16554755, 18029398 and 2 more]; MSL1 (IntAct) [PMID 16429126]; NAB2 (BioGRID) [PMID 19840948]; PAB1 (IntAct) [PMID 16429126]; PGK1 (BioGRID) [PMID 17513695]; PRP19 (IntAct/BioGRID) [PMID 11804584, 16429126]; SNU13 (IntAct) [PMID 26829225]; SSA2 (IntAct) [PMID 16429126]; XRN1 (IntAct/BioGRID) [PMID 16429126, 16554755].
LSM7 is in a complex with LSM1 (IntAct) [PMID 14681455, 17513695, 19279404, 23392247, 24139796]; LSM2 (IntAct) [PMID 10369684, 11804584, 14681455, 15075370, 17513695, 19279404 and 4 more]; LSM3 (IntAct) [PMID 10369684, 11804584, 14681455, 15075370, 17513695, 19279404 and 4 more]; LSM4 (IntAct) [PMID 10369684, 11804584, 14681455, 15075370, 17513695, 19279404 and 4 more]; LSM5 (IntAct) [PMID 10369684, 11804584, 14681455, 15075370, 17513695, 19279404 and 4 more]; LSM6 (IntAct) [PMID 10369684, 11804584, 14681455, 15075370, 17513695, 19279404 and 4 more]; LSM8 (IntAct) [PMID 10369684, 11804584, 14681455, 19941820, 22762203, 23392247]; SNU13 (IntAct) [PMID 11804584, 14681455, 19941820, 22762203].